familial focal epilepsy with variable foci 4
Danio rerio, Alliance of Genome Resources disease annotations

A familial focal epilepsy with variable foci that is characterized by onset of focal seizures in the first years of life and that has material basis in heterozygous mutation in the SCN3A gene on chromosome 2q24.

Identifier: DOID:0081424
Synonyms: FFEVF4
Parent terms: is a familial focal epilepsy with variable foci
Evidence codes: IEA electronic annotation

Associated genes (1):
- scn1lab (sodium channel, voltage-gated, type I like, alpha b): implicated via orthology, IEA based on SCN3A (Hsa)
